regulation of adenylate cyclase activity
Candida tropicalis MYA-3404, Gene Ontology annotations

Any process that modulates the frequency, rate or extent of adenylate cyclase activity.

Identifier: GO:0045761
Synonyms: regulation of adenylyl cyclase activity
Parent terms: is a regulation of catalytic activity
Aspect: biological process
Evidence codes: IEA electronic annotation

Genes annotated directly (1):
- ACT1 (actin): acts upstream of or within, IEA
